mitochondrial phosphate ion transmembrane transport
Dictyostelium discoideum, Gene Ontology annotations

The process in which a phosphate ion is transported across a mitochondrial membrane, into or out of the mitochondrion.

Identifier: GO:1990547
Parent terms: is a phosphate ion transmembrane transport
Aspect: biological process
Evidence codes: IEA electronic annotation

Genes annotated directly (2):
- mcfN (mitochondrial substrate carrier family protein): involved in, IEA
- DDB_G0295753 (mitochondrial substrate carrier family protein): involved in, IEA
